Transcription factor: TLX1 (T cell leukemia homeobox 1)
Species: Homo sapiens
Database: ChEA3 tissue library, circulatory
Content: genes co-expressed with the factor in samples of this tissue

Co-expressed genes (300):
ZIC4, ZIC1, ABCB10P4, COTL1P1, FAM90A16, FAM90A9, OR7E66P, FAM90A8, RBPJP7, LCE1D, AC254952.1, PCNPP3, MTCO3P12, RP11-643N23.2, RP11-810K23.7, BRWD1P3, AQP7P2, OR10G7, POM121L10P, CTC-260E6.2, CYP4F25P, SH3GL2, TRPC2, NPTX2, CTD-2085J24.5,
RP1-20N2.7, LAMP5, AL050303.11, CTC-550M4.1, HMGN1P11, OR10D4P, CCL23, DKK2, AC079781.7, POU4F1, SNRPCP11, FOXG1, MTND3P10, PPY2P, SCN10A, GLDC, CCL14, PRPH, FERMT3, RP11-255A11.4, OR3A3, SNX18P5, GCNT1P4, NTSR1, RP11-701B6.1,
RP11-467M13.3, RNF2P1, USP17L13, AC073464.7, RP11-639E23.1, GPR25, RPL23AP4, MTND2P30, AMYP1, ATP5F1AP8, FAM47DP, NDUFA3P3, DCAF8L1, SPINK2, RP11-98L5.4, NRADDP, CYP4F27P, GP9, CDRT15L2, EZH2P1, LA16C-13E4.3, AC007560.1, RP11-368M16.6, OR2J4P, FP325317.1,
ISL2, ATP6V1G3, IGLL4P, EIF2B2, PGF, AL356806.3, RAB17, SDR9C7, IGFBP1, RP11-58C22.1, RP11-551L14.7, RP11-340M11.1, RP11-552E4.3, RP11-432I13.5, ANKRD54P1, RP11-359H18.2, AQP7P1, RP11-19N8.3, IGKV1OR-2, KB-1572G7.4, TUBA8, GXYLT1P3, CYP4F60P, PSMA2P3, SNX18P4,
RP11-578F21.3, FTHL18P, PLSCR5, CNTNAP3B, BGLAP, AC068279.3, ZNF847P, CTC-535M15.1, CLUHP8, AFAP1L1, AP002884.2, RP11-1112G13.3, CUZD1, GSDMD, BUD31P2, LRRC37A14P, COX5BP2, PIR, RP11-14J7.7, AKAP4, RP11-551L14.8, RP4-597N16.1, NT5CP1, RP11-154P18.2, RP11-378I6.2,
STING1, BCO1, ABC14-864958H18.2, NAPRT, RP11-589F4.2, AC064836.3, MTHFD2P7, RPL7P21, RP11-228M15.1, ENTREP1, PLCZ1, PTH1R, CLDN34, ITGA10, GATA5, SERTM1, CTD-2649C14.1, RP11-295P22.2, SLC17A3, RP11-573D15.1, GLUD2, WBP1LP4, RP11-211N8.3, RP11-472F19.1, LL22NC03-88E1.18,
MORF4L1P4, RNF151, RP4-730K3.3, AC097359.2, TBC1D8, RP11-250H24.2, PGGHG, RTN4RL2, CTB-25J19.1, GDPD3, DDIT4L, RP11-571E6.4, RP11-735A19.3, RP1-4G17.5, AC093850.1, RGL3, AC098826.5, RP11-390F4.2, POTEB, GLYCTK, LARP1BP2, PKN3, SPDYC, PIM3, GCKR,
DHX40P1, GBX2, DDX11L8, NRGN, SPMIP3, CYP4F35P, VSIG2, AC009303.3, ANXA3, MAOA, RP11-632K20.6, HEPN1, CRYBB2, PODXL2, RP11-147B8.1, PROZ, C1orf185, AC104650.1, HYAL2, OR52B5P, ACKR3, RAB6C-AS1, CTD-2272G21.3, KRTAP9-4, RP11-492M19.3,
USP17L16P, XXBAC-BPG637J10.3, RP11-1180F24.1, MSL3, KB-226F1.4, HPDL, RP11-592H6.3, RAP1GAP2, C1DP5, ARHGEF1, KIAA0040, SOX8, CPNE9, AL358852.1, RP11-163G10.4, CAB39P1, RP11-320L11.2, SUN2, VN1R84P, MKRN6P, TMOD4, VIM, RHBDF1P1, AL450992.6, SULT1A2,
IGLV5-52, STK32B, QTRT1, ALDH16A1, SAPCD1, SH3TC1, HMGB3P10, TRMT1, SOX17, CRYBB3, ARPC1B, DYTN, TRBJ2-5, CTD-2318O12.1, RP13-650G11.1, MRPS18AP1, RASIP1, SLX9P3, HERC2P2, KB-1269D1.8, TRAV13-2, AP000936.5, ARMC5, RP11-927P21.4, SNAPC5P1,
RP11-44N17.2, ADORA2A, HNRNPF, MST1P2, RP11-435F17.3, ESPNP, DDX43P1, DEPP1, PRADC1P1, TCN2, FAM24B, RP11-599J14.2, GFUS, ATG9B, IFRD2, TBC1D4, COX5BP6, THBD, SOHLH1, RPL31P47, IL17D, CYP2AC1P, CADPS2, ISCA2P1, HES2,
RAB5CP2, AC005488.11, MYC, FES, RP11-1281K21.3, CSN3, PKIG, DUS3L, SCN5A, CHRFAM7A, CHTF18, HYAL1, RP11-392E22.5, RP11-426K3.1, PRDX3P2, SNRPFP4, RP11-397E7.4, PIH1D1, ZNF833P, RP11-296I10.5, TSC22D4, PRXL2B, RP3-395C13.1, OFCC1, RP11-89K10.2
